Organism: Sus scrofa
Source: Gene Ontology annotations
Aspect: biological process
Evidence codes: IEA electronic annotation

Genes annotated directly (3):
- CCDC66 (coiled-coil domain containing 66): involved in, IEA
- CDK1 (cyclin dependent kinase 1): involved in, IEA
- SETD2 (SET domain containing 2, histone lysine methyltransferase): involved in, IEA

Further genes annotated to more specific terms (93):
MAP9 NUSAP1 NUMA1 AFG2B NSFL1C PLK3 NUDC AURKB PTPA RHOA PAFAH1B1 GPSM1 TACC2 DLGAP5 KIF3B ITGB1 TACC1 TUBG2 NDC80 CHEK2 ARHGEF10 RACGAP1 TBCE KPNB1 MISP
CKAP5 F1SMH1 DYNC1H1 NUF2 PKHD1 KIF23 VCP SPDL1 ARHGEF2 CCDC61 DCTN6 KIF21B MAP1S CENPH BCCIP BIRC5 CEP57 KIFC1 PRC1 UHRF1 SPAST CEP192 WDR62 ABRAXAS1 SPICE1
FAM110A SMC3 TPX2 KIF4A CEP57L1 STIL AURKA PLK1 STAG1 CEP126 KAT5 CDK5RAP2 GPSM2 CFAP100 GJA1 SMC1A EML1 TACC3 DCTN2 ABRAXAS2 MZT1 RCC1 HTT KIF11 PRICKLE1
RAB11A DCTN1 WRAP73 ENKD1 ZW10 HDAC3 INPPL1 MAP10 RANGRF CENPA CLASP1 UBXN2B A0A287AFW9 CENPE SPC25 SBDS PLK5 ZNF207

GO term: microtubule cytoskeleton organization involved in mitosis
Any microtubule cytoskeleton organization that is involved in mitosis.
Identifier: GO:1902850
Synonyms: microtubule cytoskeleton organisation involved in mitosis; microtubule dynamics involved in mitosis
Parent terms: is a microtubule cytoskeleton organization; is a mitotic cell cycle process
Child terms with annotated genes: mitotic spindle organization (73); establishment of mitotic spindle localization (27)
